Azathioprine
Homo sapiens, Harmonizome dataset CTD Gene-Chemical Interactions

A thiopurine that is 6-mercaptopurine in which the mercapto hydrogen is replaced by a 1-methyl-4-nitroimidazol-5-yl group. It is a prodrug for mercaptopurine and is used as an immunosuppressant, prescribed for the treatment of inflammatory conditions and after organ transplantation and also for treatment of Crohn's didease and MS. (Chemical Entities of Biological Interest Ontology, CHEBI_2948)

Link: http://ctdbase.org/detail.go?type=chem&acc=D001379
Set type: chemical
Association: gene-chemical associations by manual literature curation
Measurement: association by literature curation

Genes (42):
- IL12B (interleukin 12B)
- ABCB1 (ATP binding cassette subfamily B member 1)
- GSTM1 (glutathione S-transferase mu 1)
- RAC1 (Rac family small GTPase 1)
- HLA-DRB1 (major histocompatibility complex, class II, DR beta 1)
- MAP2K1 (mitogen-activated protein kinase kinase 1)
- TPMT (thiopurine S-methyltransferase)
- FOXO1 (forkhead box O1)
- MTOR (mechanistic target of rapamycin kinase)
- IGF1 (insulin like growth factor 1)
- HMGB1 (high mobility group box 1)
- IL6 (interleukin 6)
- GSTA1 (glutathione S-transferase alpha 1)
- TNF (tumor necrosis factor)
- ITPA (inosine triphosphatase)
- ORM1 (orosomucoid 1)
- TP53 (tumor protein p53)
- IL4 (interleukin 4)
- MAPK1 (mitogen-activated protein kinase 1)
- IGF1R (insulin like growth factor 1 receptor)
- AKT1 (AKT serine/threonine kinase 1)
- NQO1 (NAD(P)H quinone dehydrogenase 1)
- PTCH1 (patched 1)
- KEAP1 (kelch like ECH associated protein 1)
- BCL2L1 (BCL2 like 1)
- IL1A (interleukin 1 alpha)
- GSTA2 (glutathione S-transferase alpha 2)
- MSH2 (mutS homolog 2)
- NOS2 (nitric oxide synthase 2)
- GPT (glutamic--pyruvic transaminase)
- HP (haptoglobin)
- SERPINA1 (serpin family A member 1)
- IL12A (interleukin 12A)
- TSC2 (TSC complex subunit 2)
- HLA-DQA1 (major histocompatibility complex, class II, DQ alpha 1)
- VAV1 (vav guanine nucleotide exchange factor 1)
- IRS1 (insulin receptor substrate 1)
- STAT3 (signal transducer and activator of transcription 3)
- MAPK3 (mitogen-activated protein kinase 3)
- RPS6KB1 (ribosomal protein S6 kinase B1)
- NFE2L2 (NFE2 like bZIP transcription factor 2)
- ALB (albumin)
